Factor: xrn-2 (5'-3' exoribonuclease 2 homolog) (part 2 of 2)
Species: Caenorhabditis elegans
Database: GTRD 18.06
Method: at least one ChIP-seq meta-cluster of the factor in the promoter, -1000 to +100 bp from the transcription start site

Bound genes, continued:
F57G8.t4, sym-4, 21ur-11631, fbxa-33, dpsm-1, F52H2.3, jmjd-1.2, C16H3.t1, F12F6.13, C14B1.2, mrpl-28, Y71H2AM.20, cox-6A, C05D2.12, F17H10.1, K08C9.2, C17G1.14, H28G03.2, dpy-27, F58B3.6, lsm-1, snr-2, K03B8.t1, mir-54, srpr-2.2,
T04C12.27, 21ur-12960, 21ur-10291, cgh-1, coq-3, F52D10.12, F42A6.6, pqn-51, Y54G2A.28, sls-2.15, C56C10.15, 21ur-11474, pfd-3, exos-4.1, tag-322, ctf-4, Y53F4B.11, Y37A1B.335, 21ur-5237, suco-1, his-65, F55F3.9, F46H5.2, aqp-9, hsp-16.41,
T01C8.9, pkhm-2, perm-3, F09E5.11, C07D8.6, R166.10, chd-1, anr-43, C43G2.29, Y17G7B.25, ZK970.10, sls-1.9, Y48A6C.4, W10C8.4, F46G11.t2, W04D2.14, F17H10.t1, dpy-11, F15B9.t1, Y39B6A.3, drap-1, C04E7.t1, sma-2, F44E5.4, C28A5.12,
T19A5.8, acl-6, acy-3, C40H5.t1, M88.10, K02A4.4, pdi-3, C56C10.14, 21ur-7860, 21ur-192, C26C6.12, Y59A8B.37, F02C12.10, 21ur-2462, 21ur-7379, Y94H6A.3, attf-2, F49D11.13, prx-11, C34G6.13, F44E7.17, rsu-1, 21ur-8976, rpt-2, R11E3.1,
C05D11.13, rps-27, F11C7.9, 21ur-8914, 21ur-2239, Y57E12AL.6, 21ur-8297, C02D4.10, ndk-1, har-1, 21ur-6740, 21ur-9650, rps-23, vps-32.1, cul-4, mir-61, dbt-1, mtx-1, 21ur-15419, 21ur-15461, mrps-16, twf-2, C51F7.3, prp-8, F21C10.10,
pgph-3, C15F1.14, 21ur-10510, T03F7.8, aps-1, F56C3.t1, F15B9.14, sir-2.2, Y46G5A.18, sir-2.1, linc-84, F08F1.t2, nuaf-3, gcy-35, T11G6.4, Y56A3A.31, 21ur-11680, R02D5.22, F38B7.16, aakg-5, alh-13, F25D7.11, F42G4.6, 21ur-12119, clu-1,
K02C4.7, F08F3.8, T19D7.6, mir-241, hrpr-1, Y48G8AL.19, cct-6, R11.t1, enu-3.1, F22D6.14, W02D9.2, Y95B8A.6, elo-1, K10H10.11, F22G12.t1, frm-10, T23H2.3, arf-1, erp-44.1, rpl-3, ZK697.16, W03C9.9, unc-40, T28B11.14, tmem-184,
ltah-1.2, tiar-1, unc-112, dpm-3, 21ur-5867, B0348.10, F15G9.8, ran-5, C02B4.3, cyn-7, F09A5.11, erm-1, 21ur-10649, lin-35, vig-1, cox-5B, T09E11.11, WBGene00195249, F12D9.t3, F26F12.15, dad-1, rpac-19, rad-23, oatr-1, C08D8.3,
epg-4, F44A2.t1, C26C6.13, hpr-17, F02E9.1, drr-2, kin-20, npp-14, rpl-10a, egl-4, sls-2.16, C53C7.t2, kbp-4, Y71F9AL.8, M163.16, WBGene00016041, zipt-9, ubc-6, F59G1.14, F42A10.5, pdhk-2, ruvb-1, lin-40, 21ur-356, cbl-1,
smap-1, K11C4.6, elo-6, M02F4.t1, C34D10.4, E01H11.t1, T22A3.t1, sls-2.18, R186.8, rabi-1, rpt-1, M02D8.3, lin-36, ins-12, lec-10, Y51H7BR.t1, ZK970.t1, clec-57, F02E9.5, ZK154.8, ZK593.2, rme-4, C01A2.1, sec-3, snrp-40.1,
lin-14, Y76A2B.9, 21ur-1645, K07C5.13, pek-1, F47E1.t1, aars-1, hsp-3, F25D1.11, K04F10.1, ech-1.2, mir-41, sor-3, C05C10.3, F08G2.13, Y74C9A.6, hpo-26, H01A20.3, F47E1.13, pmp-2, rpb-7, T28F2.1, R03E9.10, K11H3.9, nuo-1,
ZK563.8, ZK816.8, 21ur-12120, T23F11.7, T23F1.9, Y110A7A.23, K01A12.t2, wip-1, W01G7.4, F53H4.3, F37F2.4, mir-4936, abcf-2, K02E11.8, fahd-1, Y67D8A.7, Y48A6B.3, snf-5, F53E10.1, spin-4, H18N23.2, T04C10.7, mtm-3, T28B11.18, C42D4.13,
mir-2214, Y48G1C.8, mir-51, 21ur-1589, B0041.9, F28A12.9, K08E7.t1, taf-4, rpl-37A, mir-5547, C30E1.9, nipi-3, hpo-34, epg-6, ndua-8, ahcy-1, bet-2, idhg-1, mir-5549, nucb-1, pas-4, C37H5.5, W08E12.7, F36H12.66, unc-60,
F37F2.2, H09I01.4, zwl-1, 21ur-6476, pola-1, 21ur-2031, scc-1, arrd-21, B0432.10, 21ur-8796, prel-3, fat-3, C32D5.11, F09E10.14, Y43F8B.2, vps-28, Y49E10.36, F54E7.10, F29G9.10, nspc-17, F09G2.14, F44B9.11, maph-1.1, ubl-5, C27C12.1,
T08A9.t1, ipla-7, cids-2, eor-1, T10B5.13, ifbp-1, hat-1, Y39G8B.2, scd-1, sec-61.A, rpl-4, C33A12.3, uev-1, snr-1, Y38E10A.22, F09G2.2, F08G2.12, C07E3.15, T19A5.13, crt-1, 21ur-8200, sls-2.1, 21ur-7749, mcm-10, col-72,
swsn-3, F59C6.19, ftt-2, T23F1.t1, C36B1.16, linc-105, 21ur-8696, F32D8.13, C42D8.14, W09D10.5, F12D9.7, C06G1.t4, elt-2, lmp-1, uba-5, Y7A9D.t2, F18A11.3, gsa-1, znf-598, W03B1.5, mrpr-1, plp-2, lgg-2, srpr-1.1, Y119C1A.1,
adt-2, C25A1.16, F57G12.6, K09H9.1, 21ur-14371, rab-11.1, F56H11.8, C34F6.18, R166.8, T19C4.11, acer-1, hpo-29, T14G11.1, B0334.17, 21ur-15245, F39D8.3, Y48C3A.25, ZK546.18, pdi-6, F42C5.16, fntb-1, Y39A1A.22, linc-91, linc-54, abcf-3,
acin-1, F10C1.t2, F33C8.9, T02E9.9, pbs-1, 21ur-2296, Y69A2AR.39, nurf-1, C14B9.t1, Y54G2A.70, T23H4.t1, mics-1, cnp-3, dnj-29, 21ur-14492, rpl-7A, F29C4.9, uvs-1, Y61A9LA.10, F54H12.9, CD4.18, rict-1, M01H9.6, hpo-32, rga-2,
gldi-8, rps-7, W04C9.2, T08B6.64, wapl-1, linc-50, T10B9.12, F15E6.3, Y37E11AM.2, nspg-14, C16D9.11, trap-2, C37A2.8, linc-44, 21ur-13337, Y119D3B.21, Y54G11A.17, F08G12.3, M163.12, fil-2, C34C12.2, C16C8.t1, dot-1.1, pccb-1, sup-35,
21ur-206, spat-1, Y73C8B.9, ril-2, Y7A9D.t3, rps-28, C43G2.t1, rsp-3, Y46E12BL.2, F39B1.5, K08F11.6, F29C4.t1, ile-1, C06A1.9, F55F8.3, F40F11.6, mrg-1, Y39G10AR.24, C39D10.17, zipt-11, rps-3, tbg-1, zip-2, 21ur-1139, C33G3.t2,
F59G1.11, T08G5.1, F41H10.36, pcp-1, meic-1, let-7, 21ur-7304, mboa-2, K08F11.7, mrpl-23, 21ur-13200, sql-1, F17E5.2, klc-1, npp-8, dcn-1, dld-1, Y111B2A.32, gmeb-1, H06I04.9, F02H6.72, din-1, F43C9.t1, F13H6.26, Y18D10A.3,
C34E11.20, F30H5.4, nhr-119, soc-3, dli-1, 21ur-5661, mir-47, 21ur-2764, 21ur-2599, srh-2, cls-2, F38H4.16, 21ur-12468, Y45G12B.2, T04C12.15, marc-2, unc-52, cpn-2, 21ur-5791, C53D5.5, 21ur-8844, K02C4.5, B0412.7, C12C8.t3, rpl-11.2,
F54C9.12, Y53C10A.18, 21ur-7377, H06I04.13, 21ur-8849, set-16, Y17G7A.4, spp-5, Y39A1A.28, T23F1.8, F56F10.10, ptrn-1, vhp-1, Y25C1A.t2, clec-126, F22F7.7, K11D2.4, rme-1, F35H8.10, T21C12.10, B0393.10, sma-9, Y37E3.28, sem-5, F54F2.13,
pcmd-1, nars-1, F53H4.7, Y75B12B.12, F26F12.11, R04A9.3, srlf-7, alh-1, 21ur-9054, gsox-1, K07A1.19, his-62, T04C12.18, R11E3.17, rpl-32, Y69A2AR.18, F12F6.11, Y43F8C.3, cept-2, Y39G10AR.11, ZK265.10, W04C9.4, agl-1, Y39A1A.t1, F13E6.10,
ins-39, R11.t3, ubc-25, Y39A1A.21, gpa-7, ufd-2, C16H3.3, F58A3.6, dlc-1, R10E11.10, C45B11.8, ddx-23, T05G5.5, K09H9.7, rad-54.L2, Y65A5A.t4, mpz-5, linc-125, eif-3.E, rsp-8, M04B2.11, F25H2.16, gex-3, B0334.12, Y73F8A.1160,
ZK1251.15, F55C12.10, F07A11.10, T22A3.11, tsr-2, T26A8.6, Y39E4B.6, H41C03.3, mev-1, chd-7, F42A10.t2, cpg-22, C17H12.32, coq-1, sec-16A.2, R10H10.3, Y7A5A.t3, F20H11.4, npp-3, csn-1, Y54E10BR.2, pfs-2, C08B6.14, cyp-34A9, W06B11.7,
F31E8.12, F16A11.13, hlh-30, C34B7.1, dhhc-7, F55G7.6, T02E1.9, F46B6.6, ikke-1, rpb-3, 21ur-12537, nhr-66, 21ur-5629, tmem-131, ajm-1, Y48A6C.10, mpc-2, bbs-9, T08B2.t1, F25B4.4, rsr-1, C18A11.t2, C25F6.10, F59F5.9, M70.5,
ssup-72, B0412.6, daf-19, F42A10.7, F14F7.t1, pdtf-1, Y76A2B.8, C06A5.3, F52E1.2, cnk-1, 21ur-8481, cup-2, rps-6, plrg-1, Y18D10A.4, slfl-3, F29F11.7, sly-1, K02D10.4, W03F9.1, T08G5.18, rpl-24, C25D7.18, nhr-256, Y39B6A.43,
Y38F2AR.14, pqn-71, K01G5.11, H08J11.11, ttc-17, crn-1, ZK970.t4, C02B4.t2, F18E3.13, R08C7.11, eif-2Bbeta, rpn-2, mrpl-50, 21ur-13616, C48B6.10, 21ur-1261, rps-29, Y7A9D.62, nhr-88, F36H12.14, mir-58.1, rab-1, C06G1.t3, mdf-2, 21ur-4312,
snr-4, R07E4.5, col-65, F55A12.5, 21ur-3217, T21D12.7, ZK1010.2, dpf-3, 21ur-2722, pcf-11, C34E10.10, polh-1, acs-2, AH9.7, clic-1, rbr-2, tag-294, 21ur-14129, K01G5.10, apa-2, F25F2.1, C30C11.14, haf-3, C17C3.23, F02D10.11,
trap-3, T04C12.8, acs-19, algn-5, mcm-3AP, mir-52, spp-3, gln-4, T10F2.2, nfya-1, 21ur-12748, Y25C1A.t1, skn-1, ZK973.8, arrd-19, tub-2, nhr-80, 21ur-12994, C54E4.10, his-4, C06E7.93, F08G5.t3, mir-8209, 21ur-10890, Y47D3A.1,
nrde-4, F39B2.3, 21ur-6544, vha-3, F25F6.4, T04F8.2, ZK688.5, pqn-39, C18B12.4, linc-92, Y48B6A.18, Y24D9A.9, R06C1.4, F38A5.2, F29F11.21, egl-30, unc-33, abtm-1, R09E10.13, R05H5.3, hlh-11, npp-18, ZK1193.8, C16A11.3, F56B3.11,
21ur-11359, C14F11.14, nhr-105, H37A05.6, mtcu-2, CD4.19, madf-2, C27D6.14, C34F6.7, K01A12.t5, aha-1, rbm-3.2, epg-9, F59C12.7, F40F8.11, C29F7.2, fbxc-19, F35F10.1, mrps-31, 21ur-2841, K09E9.1, col-185, rpl-23, F46E10.13, spds-1,
B0546.4, F18G5.t2, idh-2, M7.15, usp-14, usp-48, 21ur-6138, F56C3.9, tag-353, fib-1, pcrg-1, F32D8.5, mak-2, dnbp-1, nhr-35, acdh-11, F39B2.14, H40L08.4, F23D12.t2, K02D10.3, M01F1.8, ain-1, T19E7.26, F59C6.18, F38E11.9,
21ur-8851, zip-1, Y53C12A.11, mmad-1, F42C5.14, K07D4.1, H05C05.1, dnj-19, C46C2.12, ran-4, T19B4.8, W03C9.5, T19C4.24, aqp-1, adr-1, rpom-1, F33G12.t1, M163.15, R11B5.t2, F54C9.15, his-5, mrpl-55, C02E7.7, F54D5.18, col-3,
F29C4.12, cpr-4, ears-2, T21B4.t1, cyn-1, K07C11.8, B0250.15, F41F3.8, ant-1.1, 21ur-14607, F56F3.11, F35H10.10, mfsd-8.1, miz-1, 21ur-10433, C18A3.14, syd-2, pxd-1, nifk-1, rps-26, F48F7.5, K07C5.3, 21ur-4887, C43G2.30, 21ur-11937,
jhdm-1, mgrn-1, Y92H12BR.2, M01E5.t1, Y106G6E.7, hcp-3, emr-1, C24G6.12, T10B10.14, lin-7, Y47H9C.8, C07A9.14, ZK678.t5, T21B4.18, trap-1, M01E10.5, knl-2, nape-1, Y50D4C.5, C06B8.7, ptr-15, T22F3.t2, C55C3.72, R04D3.t3, F49C5.14,
21ur-10250, rde-2, T03E6.t1, lin-46, npr-23, mbf-1, C52E2.2, Y38E10A.t1, Y71G12B.35, sma-10, K09E2.3, ddp-1, ZC506.1, rpl-38, C45B11.9, snrp-3, R04E5.t3, 21ur-8766, lea-1, linc-108, rpl-9, 21ur-14724, E01G4.3, nhr-97, Y57E12AL.1,
T28B8.1, 21ur-3150, Y119D3B.12, mir-2210, C28A5.11, C03B1.13, smim-14, ZK622.8, atf-6, 21ur-8837, cyn-5, C51F7.4, Y65A5A.26, tbc-14, C16C8.t2, epc-1, pcn-1, M03F4.6, psme-4, rfgp-1, B0507.3, zfp-1, K11H12.8, H35N09.t2, clh-4,
F38E9.8, 21ur-12998, pde-4, pab-1, spr-2, ztf-17, cyc-2.1, srh-76, F17C11.6, unc-43, Y37E3.20, ZK994.t2, spat-3, 21ur-15522, Y67D8A.6, eif-3.B, srr-10, hsp-1, 21ur-5535, sav-1, T02G6.t1, cnb-1, farl-11, cebp-1, ltd-1,
oaz-1, tent-5, pck-2, dnj-9, C26F1.3, kel-3, eel-1, EGAP1.1, smo-1, spk-1, ZK1321.4, 21ur-13577, mir-66, pdi-2, W06B11.9, T19H5.4, 21ur-15154, F10G7.10, C28G1.9, 21ur-2361, C14F5.10, suox-1, 21ur-13979, T19B4.9, supr-1,
prk-2, 21ur-13424, Y41D4A.4, C18C4.4, copz-1, T21H3.5, lin-29, alg-1, K07E3.1, abu-12, ZC404.17, phip-1, fipp-1, F55A11.1, cyn-3, 21ur-13371, F19H8.6, Y48B6A.23, Y53F4B.27, 21ur-3468, sls-2.14, C37H5.15, R01B10.7, capg-1, F49C5.t3,
shpk-1, mfsd-13.1, Y39G10AR.26, K03H1.11, hyls-1, K08F8.10, trap-4, 21ur-14312, F38G1.t2, C28G1.2, smrd-1, pho-9, F32E10.10, tag-65, lin-59, T02E9.13, F40F11.5, Y41D4A.6, ZK783.t1, srpr-1.2, mir-8196.1, C27H5.9, npp-20, T14B4.3, bag-1,
daf-22, W06H8.5, T04D3.t3, Y65B4BR.10, npp-7, nkb-3, rpl-13, mir-55, W09G10.t2, 21ur-6749, K08E7.12, C03A3.8, K05F1.6, C09G9.1, 21ur-3210, W09G3.8, H09I01.2, mppb-1, F38B7.3, ZK154.t3, tiar-2, tmem-107, nid-1, acbp-6, T19E7.25,
gldi-2, smy-2, timm-23, F54D5.9, F58G1.11, mir-4929, T19E7.29, paa-1, F43C9.5, F31D4.2, 21ur-12719, evl-14, ZK20.9, K04F10.7, K09F5.9, C29E6.9, ubxn-6, F09C8.2, C43G2.26, hsr-9, 21ur-944, C09E7.7, T04C12.24, ska-3, slc-9B.2,
sluh-7, 21ur-5873, T04A8.17, ZK1127.6, fkb-5, asp-12, C39F7.7, E01B7.2, rps-11, smgl-2, icd-1, 21ur-4225, C25A1.15, pms-2, frm-4, F42C5.12, Y62F5A.12, C41C4.14, rad-54.L, C17G1.9, nrde-2, Y37B11A.3, atfs-1, C47B2.2, nuo-2,
srh-269, 21ur-14757, F56H9.2, rpi-2, gmps-1, Y75B12B.16, hgo-1, ZK622.4, 21ur-10927, tomm-20, CD4.17, panl-3, C15H11.11, T24A11.7, klp-13, 21ur-13256, rbc-2, sto-4, T06D8.9, rbd-1, T28B11.1, rps-4, R06C1.10, K02E7.6, R144.16,
F47G6.t1, mth-2, pept-1, B0361.13, C18A11.t1, 21ur-14704, C05C9.t1, C05H8.3, 21ur-12485, hst-2, F08G2.5, yju-2, H01M10.1, aagr-2, C17H12.2, C53C7.t1, rps-15, F25E5.1, C17F4.7, agef-1, gob-1, C37C3.16, 21ur-4291, gst-1, F08G5.18,
luc-7L3, T10E9.14, K11C4.7, F56F3.10, F57A10.2, gst-27, T10B9.11, F55H12.7, phaf-1, T28D6.10, lin-49, C16D9.13, R05F9.14, srz-62, F42D1.5, Y22D7AL.19, C33A11.2, fbxb-85, T04D3.5, ifet-1, E01A2.9, rhy-1, 21ur-13331, C01G10.7, btf-1,
ZK154.t5, sre-23, his-58, hsp-90, mrpl-45, larp-1, asd-2, F59A7.8, C16C2.7, Y15E3A.8, coel-1, spas-1, F57A8.1, E04F6.6, F55A3.2, W07G4.8, his-6, F02D10.12, mir-800, glrx-10, rps-15A, mel-46, phdh-1, alh-9, spe-48,
R106.8, tbb-1, C05D2.16, dhs-25, cox-14, dnj-12, sco-1, wac-1.1, K02A11.6, wve-1, C03A3.t1, Y54G2A.t3, F02E9.3, mig-5, hpo-9, ppm-1.A, teg-1, lin-42, lido-7, ccr-4, uba-1, pro-1, ruvb-2, nfm-1, copd-1,
cogc-2, K04B12.2, T06D8.11, C05G5.7, K07C10.6, rilp-1, ilys-5, ZK970.t3, F52C9.t1, vbh-1, vrp-1, dpy-23, linc-33, nduf-6, mans-3, ugtp-1, ani-1, tag-244, mir-5551, ckc-1, mask-1, C14B1.3, F17H10.8, K11H3.11, F09E5.9,
Y53F4B.24, tmed-10, F15D3.5, rncs-1, 21ur-81, Y55F3BR.17, R11B5.3, F38E11.24, snb-1, his-60, K02D10.1, ddx-17, R13A5.7, 21ur-12086, F25H8.25, F23H12.13, K12H4.5, vpr-1, nhr-3, wdr-62, frg-1, spp-14, F29F11.13, 21ur-6681, hinf-1,
Y92H12BR.3, B0272.3, W09G10.t1, K07A9.5, F34H10.t1, T24H10.1, rpl-28, unc-11, scpr-1, mcd-1, R04E5.t2, F46F2.10, 21ur-7600, 21ur-2771, F44A6.5, ZK154.6, nduf-7, mir-8186.2, nola-3, rbg-3, ttc-4, nfu-1, Y54B9A.1, T07E3.4, Y37A1B.336,
C04G6.12, gmpr-1, ZC443.8, ZC449.t1, cnc-3, C29E4.12, pir-2, gsr-1, cdk-7, linc-69, ash-2, Y38A10A.10, T25E4.t1, rpl-37.1, rrn-4.8, K02F2.11, 21ur-7810, D1007.22, Y23H5B.7, pafo-1, gst-9, Y37E11C.3, Y39B6A.37, 21ur-347, F59C6.15,
21ur-8039, fbxb-72, C24F3.7, ZK783.8, ubxn-3, F11A10.9, C55A6.1, F12D9.5, zip-9, R04D3.t2, 21ur-4507, alg-5, F22B3.16, eif-6, brc-1, F54C9.14, aat-3, rgef-1, unc-85, myrf-2, mtr-4, C47D12.2, sls-2.7, C39D10.t2, ZC518.6,
thoc-5, K08B5.2, 21ur-404, glo-4, 21ur-14870, F02C12.9, F42A10.12, rad-51, linc-118, F01G4.6, W03C9.11, ncs-5, F43G6.16, W03C9.t1, C08D8.6, tag-30, tts-1, F18C5.10, zfr-1, 21ur-12759, F16B12.6, fkh-7, F53H2.3, Y50D4A.4, C07B5.8,
Y48G8AL.17, D1005.4, rpl-21, R12C12.13, ubc-3, cap-2, C08F8.9, Y24D9A.11, D1054.18, sym-3, chc-1, F56C4.4, H06I04.8, F38E11.10, T13C5.6, rps-19, F57B10.17, glr-6, hsp-6, Y54G2A.26, ZK546.20, lpd-7, eelo-2, F16A11.7, C36A4.12,
F35H8.4, F16A11.9, mir-4937, rps-9, fcd-2, 21ur-8209, K11D9.10, lem-2, F56A11.12, F12F6.14, F27D4.7, 21ur-14078, K08B12.6, Y105E8B.11, paqr-1, Y48G8AL.18, sls-2.6, F32A11.1, F07A11.15, F09B9.8, C01G6.10, tofu-1, htz-1, dkc-1, 21ur-13379,
spd-5, F42D1.7, Y106G6H.16, C40H5.13, sls-2.9, M01E10.t2, H10E21.1, sec-61.G, W08F4.17, nhr-40, Y51H4A.939, F13G11.145, vps-25, tsn-1, ZK673.2, Y75B8A.28, col-94, snx-13, Y73B6BL.29, Y51F10.7, C05D2.13, 21ur-7402, wht-3, ubq-2, T04C10.9,
rotr-1, ZK622.t1, C05B10.19, F54D11.4, larp-5, mut-15, wts-1, C10F3.15, ogdh-2, pbs-3, mrps-7, his-37, unc-23, ccar-1, T21B4.19, F33A8.11, T04D3.10, smk-1, F59G1.13, 21ur-2298, F13D11.13, pqn-20, ZK792.10, F40F4.7, F17C11.15,
nhr-57, ndua-2, F57G12.1, cct-8, efl-1, ntl-2.1, par-5, rga-1, F43G6.8, Y51H4A.t4, clpp-1, C27C12.4, F49C5.t4, W01C9.6, C02B4.5, mksr-2, 21ur-15588, oac-14, ZK20.8, W06H8.17, ZC204.13, D1046.t1, 21ur-12279, 21ur-14513, F48A11.4,
C16B8.t2, otub-1, rpl-8, Y75B12B.11, F58H1.6, 21ur-15210, rpl-18A, spp-13, F09B9.t1, F22D3.4, T19A6.1, gpa-1, atp-1, pals-22, C16C2.8, F56D12.10, C55A6.10, F38B7.15, ZK899.9, gcn-1, C56C10.7, 21ur-3044, wee-1.3, rpl-14, sec-15,
21ur-8182, ldh-1, rpl-30, serp-1.1, lhgd-1, hpr-9, F08G5.t1, R02D5.17, spp-1, Y37E3.26, Y39B6A.70, Y71D11A.7
